Organism: Caenorhabditis elegans
Source: WormEnrichr library Coexpression Predicted GO Biological Process 2018
Set type: genes predicted for the term from their co-expression with genes already linked to it

Genes (131):
- abts-4 (Anion exchange protein)
- AC3.5 (Aminopeptidase;Aminopeptidase-like protein AC3.5)
- acox-1.4 (Acyl-coenzyme A oxidase acox-1.4)
- acox-1.6 (Acyl-coenzyme A oxidase)
- acy-3 (adenylate cyclase)
- adt-2 (A disintegrin and metalloproteinase with thrombospondin motifs adt-2;Peptidase M12B domain-containing protein)
- algn-7 (UDP-N-acetylglucosamine--dolichyl-phosphate N-acetylglucosaminephosphotransferase)
- alp-1 (LIM zinc-binding domain-containing protein;PDZ and LIM domain protein Zasp)
- amt-4 (Ammonium transporter)
- apy-1 (Apyrase apy-1)
- aqp-7 (Aquaporin-9)
- asb-2 (ATP synthase F(0) complex subunit B2, mitochondrial)
- asg-2 (putative ATP synthase subunit g 2, mitochondrial)
- B0303.11 (Solute carrier family 12 protein B0303.11)
- bas-1 (Aromatic-L-amino-acid decarboxylase)
- bckd-1A (2-oxoisovalerate dehydrogenase subunit alpha;2-oxoisovalerate dehydrogenase subunit alpha, mitochondrial)
- bckd-1B (2-oxoisovalerate dehydrogenase subunit beta, mitochondrial)
- bli-3 (Dual oxidase 1)
- C01B10.3 (Endonuclease/exonuclease/phosphatase family protein)
- C05C8.7 (mannose-6-phosphate isomerase)
- C14H10.3 (Pyridoxal-dependent decarboxylase domain-containing protein 1)
- C26C6.9 (GOLD domain-containing protein)
- C34C12.8 (GrpE protein homolog, mitochondrial)
- C45E5.1 (Glycerol-3-phosphate phosphatase)
- cdkr-3 (CDK5RAP3 protein homolog)
- cdr-2 (CaDmium Responsive)
- cnnm-2 (Metal transporter cnnm-2)
- coq-1 (All trans-polyprenyl-diphosphate synthase PDSS1)
- cox-10 (Protoheme IX farnesyltransferase, mitochondrial)
- cri-2 (Putative metalloproteinase inhibitor tag-225)
- cri-3 (Conserved regulator of innate immunity protein 3)
- ctsa-1.1 (Serine carboxypeptidase ctsa-1.1)
- ctsa-2 (Carboxypeptidase)
- ctsa-3.1 (Serine carboxypeptidase ctsa-3.1)
- ctsa-4.1 (Serine carboxypeptidase ctsa-4.1)
- daf-22 (Non-specific lipid-transfer protein-like 2)
- dhcr-24 (Delta(24)-sterol reductase;Delta(24)-sterol reductase homolog dhcr-24)
- dnj-9 (J domain-containing protein)
- dpm-1 (Dolichol-phosphate mannosyltransferase subunit 1)
- dpy-31 (Zinc metalloproteinase dpy-31)
- dpy-5 (Cuticle collagen dpy-5)
- dpyd-1 (Dihydropyrimidine dehydrogenase)
- ech-5 (Enoyl-CoA hydratase, mitochondrial)
- eff-1 (Protein kinase domain-containing protein)
- elo-6 (Long chain fatty acid elongase 6)
- etfa-1 (putative electron transfer flavoprotein subunit alpha, mitochondrial)
- F09E5.3 (Putative deoxyribose-phosphate aldolase)
- F11E6.8 (Protein kinase domain-containing protein;Serine-threonine/tyrosine-protein kinase catalytic domain-containing protein)
- F35C8.5 (Cholesterol 25-hydroxylase-like protein)
- F36F2.1 (Actin-binding Rho-activating protein)
- F55C10.5 (Protein phosphatase 1 regulatory subunit 14B)
- fbl-1 (Fibulin-1)
- fbp-1 (Fructose-1,6-bisphosphatase isozyme 2)
- fut-8 (Alpha-(1,6)-fucosyltransferase)
- gas-1 (putative NADH dehydrogenase)
- gcp-2.1 (Glutamate carboxypeptidase 2 homolog)
- gly-5 (Polypeptide N-acetylgalactosaminyltransferase 5)
- gob-1 (Trehalose-phosphatase)
- got-1.2 (Aspartate aminotransferase, cytoplasmic)
- gpd-2 (Glyceraldehyde-3-phosphate dehydrogenase 2)
- grd-5 (Ground-like domain-containing protein)
- gta-1 (putative 4-aminobutyrate aminotransferase, mitochondrial)
- haao-1 (3-hydroxyanthranilate 3,4-dioxygenase)
- haf-4 (ABC-type antigen peptide transporter)
- haf-9 (ABC-type antigen peptide transporter)
- hpd-1 (4-hydroxyphenylpyruvate dioxygenase)
- hrg-4 (Heme transporter hrg-4)
- iff-2 (Eukaryotic translation initiation factor 5A-2)
- ile-2 (L-type lectin-like domain-containing protein)
- inx-16 (Innexin-16)
- K02G10.5 (Solute carrier organic anion transporter family member)
- kgb-1 (GLH-binding kinase 1)
- let-754 (Adenylate kinase)
- lon-8 (Protein lon-8)
- mans-2 (Mannosyl-oligosaccharide 1,2-alpha-mannosidase mans-2)
- mboa-1 (O-acyltransferase)
- mca-2 (Calcium-transporting ATPase)
- mnr-1 (Menorin)
- mppa-1 (Mitochondrial-processing peptidase subunit alpha)
- mrpl-24 (Large ribosomal subunit protein uL24m)
- mup-2 (Troponin T)
- mxl-3 (Protein mxl-3)
- natb-1 (N-alpha-acetyltransferase 20)
- ndub-3 (NADH dehydrogenase)
- nduf-6 (putative NADH dehydrogenase)
- nekl-3 (Serine/threonine-protein kinase nekl-3)
- nhr-85 (Nuclear hormone receptor family member nhr-85)
- nhx-2 (Na(+)/H(+) exchanger protein 2)
- nhx-9 (putative Na(+)/H(+) antiporter nhx-9)
- nspg-6 (DUF19 domain-containing protein)
- pat-4 (Integrin-linked protein kinase homolog pat-4)
- pbo-5 (Proton-gated ion channel subunit pbo-5)
- pcp-2 (Peptidase S28)
- pcp-3 (Peptidase S28)
- pfn-2 (Profilin-2)
- pfn-3 (Profilin-3)
- pgk-1 (putative phosphoglycerate kinase)
- pgp-3 (Multidrug resistance protein pgp-3)
- phb-2 (Mitochondrial prohibitin complex protein 2)
- phy-2 (Prolyl 4-hydroxylase subunit alpha-2)
- ptr-1 (SSD domain-containing protein)
- pyp-1 (Inorganic pyrophosphatase 1)
- R07E3.1 (Papain family cysteine protease;Pept_C1 domain-containing protein)
- R07E3.4 (ADP/ATP translocase)
- R07E4.3 (Cytochrome b-c1 complex subunit 8)
- R102.4 (Aromatic amino acid beta-eliminating lyase/threonine aldolase domain-containing protein;Beta_elim_lyase domain-containing protein)
- rhr-1 (Ammonium transporter AmtB-like domain-containing protein)
- sdha-1 (Succinate dehydrogenase)
- set-27 (protein-histidine N-methyltransferase)
- skr-3 (Skp1-related protein)
- slc-25A10 (Mitochondrial dicarboxylate carrier)
- slc-36.2 (Amino acid transporter transmembrane domain-containing protein)
- snf-3 (Sodium- and chloride-dependent betaine transporter)
- soc-2 (Leucine-rich repeat protein soc-2)
- spl-1 (Sphingosine-1-phosphate lyase)
- srdh-1 (L-serine deaminase)
- srf-3 (UDP-galactose/UDP-N-acetylglucosamine transporter srf-3)
- swt-7 (Sugar transporter SWEET)
- T16G12.1 (Putative aminopeptidase-2)
- tdo-2 (Tryptophan 2,3-dioxygenase)
- tin-9.1 (Mitochondrial import inner membrane translocase subunit Tim9)
- tmem-135 (Transmembrane protein 135 homolog)
- tomm-40 (Mitochondrial import receptor subunit TOM40 homolog)
- vha-12 (V-type proton ATPase subunit B 1)
- vha-20 (Renin receptor-like C-terminal transmembrane spanning segment domain-containing protein)
- vha-5 (V-type proton ATPase 116 kDa subunit a 2)
- wah-1 (Pyr_redox_2 domain-containing protein)
- Y22D7AL.10 (10 kDa heat shock protein, mitochondrial)
- Y32F6B.1 (Solute carrier organic anion transporter family member)
- Y38F2AR.12 (5-oxoprolinase;Hydantoinase B/oxoprolinase domain-containing protein)
- zipt-2.1 (Zinc transporter ZIP3)

Gene list: cellular transition metal ion homeostasis (GO:0046916)
